# mRNA base-pairing post-transcriptional repressor activity

Organism: Drosophila melanogaster
Source: Gene Ontology annotations
Aspect: molecular function
Evidence codes: IDA direct assay; IGI genetic interaction; IMP mutant phenotype

A post-transcriptional repressor activity that acts by base-pairing with an mRNA to prevent gene expression. The binding can result in targeting the mRNA for degradation or interfering with mRNA translation resulting in post-transcriptional gene silencing.

Genes annotated directly (94):
- mir-iab-8 (mir-iab-8 stem loop): enables, IDA (has input Ubx; has input abd-A) PMID:18172160; IDA (has input Ubx; has input abd-A) PMID:18172163
- mir-969 (mir-969 stem loop): enables, IDA (has input kay) PMID:32397794
- mir-308 (mir-308 stem loop): enables, IDA (has input grim; has input skl) PMID:15989958; IDA (has input Myc) PMID:23336071; IDA (has input Tab2; part of miRNA-mediated post-transcriptional gene silencing) PMID:37358278
- mir-287 (mir-287 stem loop): enables, IDA (has input CRMP) PMID:15738385
- mir-310 (mir-310 stem loop): enables, IDA (has input imd) PMID:15738385; IDA (has input Khc-73) PMID:21145002; IDA (has input sha) PMID:23051640; IDA (has input pan; part of negative regulation of canonical Wnt signaling pathway; has input arm; part of negative regulation of canonical Wnt signaling pathway) PMID:23821034; 6 more
- mir-965 (mir-965 stem loop): enables, IDA (has input wg; has input stg) PMID:26226636
- mir-9b (mir-9b stem loop): enables, IDA (has input nerfin-1) PMID:17714701; IDA (has input nerfin-1; has input Liprin-gamma) PMID:18345015; IDA (has input Vha68-1) PMID:22499947; IDA (has input nerfin-1) PMID:23463101; 2 more
- mir-306 (mir-306 stem loop): enables, IDA (has input bam) PMID:23154414; IDA (has input ab) PMID:31112748; IDA (has input Rnf146; causally upstream of positive regulation of JNK cascade; part of negative regulation of proteasomal ubiquitin-dependent protein catabolic process) PMID:36222503
- mir-1 (mir-1 stem loop): enables, IDA (has input tutl) PMID:15738385; IDA (has input Delta) PMID:16357195; IDA (has input Delta; part of miRNA-mediated post-transcriptional gene silencing; part of negative regulation of Notch signaling pathway) PMID:16357195; IDA (has input Nedd4; has input CG18542; has input CG31121; has input Creld; has input Msr-110) PMID:17592038; 6 more
- mir-263b (mir-263b stem loop): enables, IDA (has input hid) PMID:20563308; IDA (has input Bx) PMID:31426557; IMP (has input Akt; part of miRNA-mediated gene silencing by mRNA destabilization) PMID:39777023
- mir-137 (mir-137 stem loop): enables, IDA (has input mei-P26) PMID:20400939; IDA (has input Myc; part of miRNA-mediated gene silencing by mRNA destabilization) PMID:40554764
- mir-7 (mir-7 stem loop): enables, IDA (has input hry; has input E(spl)m4-BFM; has input E(spl)m3-HLH) PMID:14691535; IDA (has input E(spl)m5-HLH; has input fng) PMID:15738385; IDA (has input E(spl)m3-HLH; has input E(spl)mgamma-HLH; has input Brd; has input E(spl)m4-BFM; has input Tom) PMID:15833912; IDA (has input aop) PMID:16377567; 4 more
- mir-2a-2 (mir-2a-2 stem loop): enables, IDA (has input grim; has input skl; has input rpr) PMID:14691535; IDA (has input E(spl)malpha-BFM; has input E(spl)mdelta-HLH) PMID:15833912; IDA (has input rpr; has input grim; has input skl) PMID:15989958; IDA (has input rpr) PMID:17507927; 1 more
- mir-932 (mir-932 stem loop): enables, IDA (has input boi) PMID:23453925; IDA (has input Nlg2) PMID:26844630
- mir-317 (mir-317 stem loop): enables, IDA (has input Dif) PMID:30708026; IMP (has input PGRP-LC) PMID:36155909
- mir-210 (mir-210 stem loop): enables, IDA (has input mnd; has input SoxN) PMID:30011269; IMP (has input Fas2) PMID:31356596; IDA (has input AcCoAS) PMID:32913227; IMP (has input Tl; part of negative regulation of Toll signaling pathway; part of miRNA-mediated post-transcriptional gene silencing) PMID:38742642
- mir-bft (bereft): enables, IDA (has input hid) PMID:20563308; IDA (has input Nach; has input ppk28) PMID:28017617; IMP (part of miRNA-mediated gene silencing by mRNA destabilization; has input zld; part of male somatic sex determination) PMID:41411219
- mir-313 (mir-313 stem loop): enables, IDA (has input Khc-73) PMID:21145002; IDA (has input pan; part of negative regulation of canonical Wnt signaling pathway; has input arm; part of negative regulation of canonical Wnt signaling pathway) PMID:23821034; IDA (has input Dg) PMID:25232965; IDA (has input esg) PMID:26222315; 4 more
- mir-2c (mir-2c stem loop): enables, IDA (has input rpr; has input grim; has input skl) PMID:15989958
- mir-964 (mir-964 stem loop): enables, IDA (has input Drs; part of negative regulation of antifungal peptide production) PMID:28823799
- mir-282 (mir-282 stem loop): enables, IDA (has input rut) PMID:23852386
- mir-2a-1 (mir-2a-1 stem loop): enables, IDA (has input grim; has input skl; has input rpr) PMID:14691535; IDA (has input E(spl)malpha-BFM; has input E(spl)mdelta-HLH) PMID:15833912; IDA (has input rpr; has input grim; has input skl) PMID:15989958; IDA (has input rpr) PMID:17507927; 1 more
- mir-283 (mir-283 stem loop): enables, IDA (has input smo; has input cos) PMID:18493062; IDA (has input p53) PMID:25017064; IMP (part of miRNA-mediated gene silencing by mRNA destabilization; has input zld) PMID:41411219
- mir-1017 (mir-1017 stem loop): enables, IDA (has input aop; part of miRNA-mediated post-transcriptional gene silencing; has input nAChRalpha2; part of miRNA-mediated post-transcriptional gene silencing; has input nAChRalpha5) PMID:38048325
- mir-304 (mir-304 stem loop): enables, IDA (has input mbl; part of miRNA-mediated post-transcriptional gene silencing) PMID:27805016
- mir-10404-5 (mir-10404-5 stem loop): enables, IDA (has input dap) PMID:32179474
- mir-31a (mir-31a stem loop): enables, IDA (has input wls) PMID:33007980
- mir-981 (mir-981 stem loop): enables, IDA (has input DptA) PMID:28069431
- mir-14 (mir-14 stem loop): enables, IDA (has input EcR) PMID:17761811; IDA (has input sug) PMID:21159815; IGI with hh (has input hh; part of negative regulation of smoothened signaling pathway) PMID:24931604; IDA (has input IP3K2; part of miRNA-mediated post-transcriptional gene silencing; part of autophagic cell death; part of positive regulation of cytosolic calcium ion concentration) PMID:25306920
- mir-10404-4 (mir-10404-4 stem loop): enables, IDA (has input dap) PMID:32179474
- mir-79 (mir-79 stem loop): enables, IDA (has input bap) PMID:15723116; IDA (has input E(spl)mgamma-HLH; has input E(spl)malpha-BFM; has input E(spl)m4-BFM; has input E(spl)m5-HLH; has input BobA) PMID:15833912; IDA (has input pnt) PMID:34074704; IDA (has input Rnf146; causally upstream of positive regulation of JNK cascade; part of negative regulation of proteasomal ubiquitin-dependent protein catabolic process) PMID:36222503; 1 more
- mir-286 (mir-286 stem loop): enables, IDA (has input nerfin-1) PMID:17714701
- mir-312 (mir-312 stem loop): enables, IDA (has input CrebA; has input ttk) PMID:15943864; IDA (has input Khc-73) PMID:21145002; IDA (has input sha; has input ck; has input frtz) PMID:23051640; IDA (has input pan; part of negative regulation of canonical Wnt signaling pathway; has input arm; part of negative regulation of canonical Wnt signaling pathway) PMID:23821034; 6 more
- mir-375 (mir-375 stem loop): enables, IDA (has input tim) PMID:33078445
- mir-1014 (mir-1014 stem loop): enables, IDA (has input p53) PMID:25017064
- mir-5 (mir-5 stem loop): enables, IDA (has input Cul4) PMID:22095085; IDA (has input smo) PMID:23085394
- mir-961 (mir-961 stem loop): enables, IDA (has input dl) PMID:33477373
- mir-10404-2 (mir-10404-2 stem loop): enables, IDA (has input dap) PMID:32179474
- mir-iab-4 (mir-iab-4 stem loop): enables, IDA (has input Ubx) PMID:16357215; IDA (has input Ubx) PMID:18172163
- mir-9a (mir-9a stem loop): enables, IDA (has input nerfin-1) PMID:17714701; IDA (has input Bx) PMID:19162004; IDA (has input sNPF-R) PMID:26138755; IDA (has input DptA) PMID:28069431; 2 more
- mir-9c (mir-9c stem loop): enables, IDA (has input nerfin-1) PMID:17714701; IDA (has input pnt) PMID:34074704
- mir-ban (bantam): enables, IDA PMID:12679032; IDA (has input hid; has input Mad) PMID:15738385; IDA (has input hid) PMID:17893677; IDA (has input Clk) PMID:19696147; 6 more
- mir-10 (mir-10 stem loop): enables, IDA (has input fu) PMID:35573695
- mir-2b-1 (mir-2b-1 stem loop): enables, IDA (has input grim; has input skl; has input rpr) PMID:14691535; IDA (has input skl; has input grim) PMID:15723116; IDA (has input rpr; has input grim; has input skl) PMID:15989958; IMP (has input CG3638; part of miRNA-mediated post-transcriptional gene silencing; part of positive regulation of locomotion) PMID:38869942
- mir-996 (mir-996 stem loop): enables, IDA (has input boss; has input neur; has input rho; has input ru; has input esg) PMID:26042831; IDA (has input elav) PMID:27802174; IDA (has input insb; part of positive regulation of Notch signaling pathway; has input nerfin-1) PMID:29196461; IDA (has input rho; has input ru; has input boss; has input nerfin-1) PMID:29540498
- mir-279 (mir-279 stem loop): enables, IDA (has input SP555) PMID:15738385; IDA (has input nerfin-1) PMID:17714701; IDA (has input nerfin-1) PMID:18309086; IDA (has input nerfin-1) PMID:18345015; 11 more
- mir-980 (mir-980 stem loop): enables, IDA (has input Rbfox1) PMID:26876166; IDA (has input Rbfox1; part of miRNA-mediated gene silencing by mRNA destabilization; part of negative regulation of cytoplasmic stress granule assembly) PMID:29358748
- mir-277 (mir-277 stem loop): enables, IDA (has input vimar; has input Drep2) PMID:22570635; IDA (has input mbl; part of miRNA-mediated post-transcriptional gene silencing) PMID:27805016; IDA (has input imd; has input Tab2) PMID:32810129
- mir-1011 (mir-1011 stem loop): enables, IMP (part of miRNA-mediated gene silencing by mRNA destabilization; has input zld; part of male somatic sex determination) PMID:41411219
- mir-87 (mir-87 stem loop): enables, IDA (has input ttk) PMID:32764744
- mir-190 (mir-190 stem loop): enables, IDA (has input Hph) PMID:27223464
- mir-289 (mir-289 stem loop): enables, IDA (has input Lar) PMID:23844193; IDA (has input CaMKII) PMID:27567686
- mir-962 (mir-962 stem loop): enables, IDA (has input dl; has input Tl) PMID:33477373
- mir-1010 (mir-1010 stem loop): enables, IDA (has input nAChRbeta2) PMID:32015391
- mir-124 (mir-124 stem loop): enables, IDA (has input Gli) PMID:15738385; IDA (has input ana) PMID:22378639; IDA (has input tra) PMID:23795292; IDA (has input Delta; part of miRNA-mediated post-transcriptional gene silencing) PMID:26592243; 1 more
- mir-2b-2 (mir-2b-2 stem loop): enables, IDA (has input grim; has input skl; has input rpr) PMID:14691535; IDA (has input skl; has input grim) PMID:15723116; IDA (has input rpr; has input grim; has input skl) PMID:15989958
- mir-959 (mir-959 stem loop): enables, IDA (has input tub) PMID:33477373
- mir-6-3 (mir-6-3 stem loop): enables, IDA (has input skl) PMID:15723116; IDA (has input rpr; has input hid; has input skl) PMID:15989958
- mir-275 (mir-275 stem loop): enables, IDA (has input bam) PMID:23154414; IMP (has input Dredd; part of miRNA-mediated post-transcriptional gene silencing; part of negative regulation of peptidoglycan recognition protein signaling pathway; part of negative regulation of innate immune response) PMID:37804878
- mir-133 (mir-133 stem loop): enables, IDA (has input Pde1c) PMID:34335946
- mir-958 (mir-958 stem loop): enables, IDA (has input Lar) PMID:23844193; IDA (has input Dif; has input Tl) PMID:27974298; IDA (has input cbt) PMID:34016750; IDA (has input smo) PMID:35573695
- mir-311 (mir-311 stem loop): enables, IDA (has input Khc-73) PMID:21145002; IDA (has input sha) PMID:23051640; IDA (has input pan; part of negative regulation of canonical Wnt signaling pathway; has input arm; part of negative regulation of canonical Wnt signaling pathway) PMID:23821034; IDA (has input Dg) PMID:25232965; 5 more
- mir-315 (mir-315 stem loop): enables, IDA (has input nerfin-1) PMID:17714701; IDA (has input Axn; has input Notum) PMID:17989227; IDA (has input Fmr1) PMID:32107003
- mir-998 (mir-998 stem loop): enables, IDA (has input Cbl) PMID:25058496
- mir-12 (mir-12 stem loop): enables, IDA (has input rt) PMID:15738385; IDA (has input Liprin-gamma; has input CG10011) PMID:18345015; IDA (has input smo; has input cos; has input fu) PMID:18493062; IDA (has input CG5281; has input Muc91C; has input CG10011) PMID:19029310; 3 more
- mir-960 (mir-960 stem loop): enables, IDA (has input fu; has input smo; has input cos) PMID:23385085; IDA (has input Fmr1) PMID:30528775; IDA (has input tub) PMID:33477373
- mir-13a (mir-13a stem loop): enables, IDA (has input rpr; has input grim; has input skl) PMID:15989958
- mir-6-1 (mir-6-1 stem loop): enables, IDA (has input skl) PMID:15723116; IDA (has input rpr; has input hid; has input skl) PMID:15989958
- mir-10404-3 (mir-10404-3 stem loop): enables, IDA (has input dap) PMID:32179474
- mir-307a (mir-307a stem loop): enables, IDA (has input nerfin-1) PMID:17714701; IDA (has input tara; has input Gk2) PMID:23063653
- mir-92b (mir-92b stem loop): enables, IDA (has input CrebA; has input ttk) PMID:15943864; IDA (has input Mef2) PMID:22899845; IDA (has input sha; has input ck; has input frtz) PMID:23051640; IDA (has input jigr1) PMID:26000445; 1 more
- mir-274 (mir-274 stem loop): enables, IDA (has input sty) PMID:31666321
- mir-4 (mir-4 stem loop): enables, IDA (has input bap) PMID:15723116; IDA (has input Tom; has input E(spl)mdelta-HLH; has input Brd; has input E(spl)mgamma-HLH; has input E(spl)malpha-BFM) PMID:15833912
- mir-6-2 (mir-6-2 stem loop): enables, IDA (has input skl) PMID:15723116; IDA (has input rpr; has input hid; has input skl) PMID:15989958
- mir-13b-1 (mir-13b-1 stem loop): enables, IDA (has input rpr; has input grim; has input skl) PMID:15989958; IDA (has input nerfin-1) PMID:17714701
- mir-309 (mir-309 stem loop): enables, IDA (has input dap) PMID:19336466
- mir-10404-1 (mir-10404-1 stem loop): enables, IDA (has input dap) PMID:32179474
- mir-305 (mir-305 stem loop): enables, IDA (has input nerfin-1) PMID:17714701; IDA (has input p53) PMID:25017064; IDA (has input Pi3K92E; has input H; has input InR) PMID:25367037
- mir-1000 (mir-1000 stem loop): enables, IDA (has input VGlut) PMID:25643297
- mir-8 (mir-8 stem loop): enables, IDA (has input Gug) PMID:17923093; IDA (has input wls; part of negative regulation of Wnt protein secretion; part of miRNA-mediated post-transcriptional gene silencing; has input pan; part of negative regulation of canonical Wnt signaling pathway) PMID:18824696; IDA (has input ush; part of positive regulation of insulin receptor signaling pathway; part of positive regulation of multicellular organism growth; has input Lap1; has input caly) PMID:20005803; IDA (has input Ser; part of negative regulation of Notch signaling pathway; part of miRNA-mediated gene silencing by inhibition of translation) PMID:21224847; 9 more
- mir-276a (mir-276a stem loop): enables, IDA (has input tim) PMID:27162360; IDA (has input tim; has input NPFR; has input Dop1R1; has input Dop1R2) PMID:33337563; IDA (has input InR; part of miRNA-mediated gene silencing by inhibition of translation; part of negative regulation of insulin receptor signaling pathway) PMID:37702106; IMP (has input htl; part of miRNA-mediated post-transcriptional gene silencing; part of negative regulation of fibroblast growth factor receptor signaling pathway) PMID:40072096
- mir-276b (mir-276b stem loop): enables, IDA (has input tim; has input NPFR; has input Dop1R1) PMID:33131172
- mir-219 (mir-219 stem loop): enables, IDA (has input p53) PMID:25017064; IDA (has input Fmr1) PMID:30528775
- mir-314 (mir-314 stem loop): enables, IDA (has input Blm) PMID:26590872
- mir-13b-2 (mir-13b-2 stem loop): enables, IDA (has input rpr; has input grim; has input skl) PMID:15989958; IDA (has input nerfin-1) PMID:17714701
- mir-285 (mir-285 stem loop): enables, IDA (has input mask) PMID:28265104
- mir-34 (mir-34 stem loop): enables, IDA (has input Su(z)12) PMID:15738385; IDA (has input Eip74EF) PMID:15943864; IDA (has input nerfin-1) PMID:17714701; IDA (has input Eip74EF) PMID:22343898; 1 more
- mir-184 (mir-184 stem loop): enables, IDA (has input nec; has input CG5704) PMID:17592038; IDA (has input pck; has input ttk; has input sinu; has input Nrx-IV; has input CG12880) PMID:17893677; IDA (has input cad; has input Gli; has input Rab32; has input stau; has input Itgbn) PMID:19619497; IDA (has input E2f1) PMID:20671708; 2 more
- mir-11 (mir-11 stem loop): enables, IDA (has input BobA; has input E(spl)malpha-BFM; has input E(spl)mdelta-HLH; has input E(spl)m4-BFM) PMID:15833912; IDA (has input rpr; has input grim; has input skl) PMID:15989958; IDA (has input rpr; has input hid; has input mats; has input aop; has input Pink1) PMID:21856777; IDA (has input Ras85D) PMID:27733364
- mir-278 (mir-278 stem loop): enables, IDA (has input ex) PMID:16481470; IDA (has input ex) PMID:17592038; IDA (has input dap) PMID:19336466
- mir-125 (mir-125 stem loop): enables, IDA (has input chinmo) PMID:22814608; IDA (has input chinmo; part of miRNA-mediated gene silencing by mRNA destabilization; positively regulates determination of adult lifespan) PMID:27508495; IDA (has input Tom) PMID:29361571
- mir-let7 (let-7): enables, IDA (has input ab) PMID:15943864; IDA (has input Dp) PMID:20671708; IDA (has input Imp) PMID:22660319; IDA (has input chinmo) PMID:22814608; 2 more
- mir-92a (mir-92a stem loop): enables, IDA (has input ttk; has input CG12024) PMID:19029310; IDA (has input sha; has input ck; has input frtz) PMID:23051640; IDA (has input sha) PMID:23453955; IDA (has input Dg) PMID:25232965; 4 more
- mir-252 (mir-252 stem loop): enables, IDA (has input Abi) PMID:29543534; IDA (has input mbt) PMID:30582233; IDA (has input daw; part of negative regulation of activin receptor signaling pathway) PMID:35100390; IDA (has input Rab6; part of miRNA-mediated gene silencing by mRNA destabilization; part of negative regulation of receptor recycling) PMID:36847222

Identifier: GO:1903231
Synonyms: mRNA base-pairing posttranscriptional repressor activity; mRNA binding involved in post-transcriptional gene silencing; mRNA binding involved in quelling
Parent terms: is a sequence-specific mRNA binding
